SLNCR1 (long independently transcribed non-coding RNA 673)
Homo sapiens, LncTarD

Positively regulated targets (1):
- PLA2G2A (phospholipase A2 group IIA): Non-small cell lung cancer, cell migration(+);cell invasion(+);cell stemness(+);; PMID 31524254
